Transcription factor: ZNF628 (zinc finger protein 628)
Species: Homo sapiens
Database: ChEA3 tissue library, pancreas
Content: genes co-expressed with the factor in samples of this tissue

Co-expressed genes (300):
SCAF1, ZNF865, SETD1A, CHERP, WIZ, MAP1S, PPP6R1, ZNF574, RAVER1, MAP7D1, ZNF598, NCLN, PPAN-P2RY11, SART1, ZNF787, FBRS, KLF16, GMEB2, SAMD1, DVL1, NCOR2, STRN4, TMEM129, AP5B1, SH3GL1,
ZNF777, CIC, DDX54, CPTP, ATAD3A, INTS1, ZNRF2P1, TBL3, RBM42, PCNX3, TAS1R3, ZBTB45, SACK1H, ZNF213, NELFB, MBOAT7, TLNRD1, TBC1D10B, C19orf47, SCRIB, TRAF7, PEX14, FIZ1, REXO1, TRIM28,
RPUSD1, WDR24, REPIN1, RP11-958N24.1, FBXL19, MAP3K11, CENPB, PTBP1, BCL9L, ARHGAP39, RPTOR, NOC4L, PKN1, SLC2A4RG, AP2A1, UNC93B1, RPS6KA4, PEX10, SLC4A2, AXIN1, TIGD5, PRR12, SLC52A2, TMEM201, POLD1,
GJD3, ZNF837, CITED4, BCAR1, ZNF579, ARHGDIA, SLC10A3, SF3A2, ZSWIM9, SHB, AGRN, EPHA2, ABHD16B, POR, LRFN4, SLC25A10, PTPN23, NR1H2, B4GALT2, SGTA, MEPCE, PELP1, ORAI1, PVRIG2P, TMEM250,
GLIS2, ZNF282, TRMT61A, ADRM1, SLC1A5, CASKIN2, SNX8, AKT1S1, TNRC18, ZNF687, PLEC, SCAMP4, KIAA2013, PAQR4, MBD3, ERF, SKI, GGN, PKD1P1, MAZ, RFX1, CTU1, RNF40, DPP9, SDF4,
TOR4A, HSF1, ATG9A, ITPK1, SETD1B, SMPD4, ZNF768, PKP3, ACTL10, IRF2BP1, PRR7, FBXL14, KLC2, MGAT4B, CLUH, WNT7B, SPNS1, NCAPH2, MLLT1, PPP1R26, PWWP2B, EPN1, CEP131, PIEZO1, FLYWCH1,
GIT1, SIX5, TMEM132A, LAMA5, BICRA, PANX2, POLRMT, XAB2, BOP1, LIMK1, CBX4, PKMYT1, MEX3D, NDOR1, PLXNB2, CLCN7, GPR39, CLN6, TMEM184B, PITPNM1, PRKCSH, TP73, TEDC1, HACL2, ABCD1,
PHRF1, HPCAL1, CNOT3, AC011530.4, CELSR1, HCFC1, CUEDC1, ZBTB42, SAMD10, MIDN, TAF6, ZFP41, SPTBN2, MED26, MED25, PSMD3, BRAT1, ABHD8, C11orf68, SEPTIN9, ALDH16A1, LMNA, ZNF205, DOHH, ALG12,
SLC26A1, LMF2, RELA, CLSTN1, ATG2A, HSPBP1, TRIOBP, RNF31, ESRRA, CEP170B, ATP13A2, KLHL26, TTLL12, ZNF316, ZNF341, CDC42EP2, FBRSL1, WNT10A, RNF126, CHPF, LGALS3BP, RP11-1212A22.1, DAGLA, GPC1, TRIM8,
NACC1, CDIPT, ZNF646, THAP4, SLC25A22, CORO1B, RAI1, CCDC85B, TMUB1, CAPN1, TUT1, GATAD2A, DGCR2, PPRC1, ZNF512B, CAPN15, RP11-274B21.4, ZNF696, SRRT, NUP62, MED16, SCYL1, BCAN, SNAPC4, ADAMTSL5,
HGS, DNAAF5, PLCD3, PAK4, PLOD3, LRRC45, LRP5, DHX37, SREBF1, LRRC14, YDJC, KHSRP, SIRT6, RALY, MEN1, NIBAN2, RIN1, TCOF1, NCDN, SLC52A3, LTBP3, TRIM11, AC112497.1, SBF1, MYBBP1A,
PLEKHH3, PROB1, JUP, ELL, UPF1, BAHCC1, FOXL1, NECAB3, SLC35E4, GIPC1, KRT8P45, PRPF6, MTA1, GJB3, SLC7A5P2, THOP1, PCDH1, VPS37B, ATXN2L, SAPCD2, RNPEPL1, NUMA1, TAOK2, GET4, SYVN1
